# Narrow foramen obturatorium

Organism: Homo sapiens
Source: DisGeNET, all sources
Class: Anatomical Abnormality

Score 0.1 to 0.3 (6):
- CAV1 (caveolin 1)
- CCR6 (C-C motif chemokine receptor 6)
- CCN2 (cellular communication network factor 2)
- HLA-DRB1 (major histocompatibility complex, class II, DR beta 1)
- IRF5 (interferon regulatory factor 5)
- KIAA0319L (KIAA0319 like)

UMLS: C4021910
